KHDRBS1 (KH RNA binding domain containing, signal transduction associated 1)
Homo sapiens, RegNetwork

Targets (42):
AR, BTK, CBL, CDK1, CREBBP, DHX9, EMG1, FNBP4, FYN, GRAP, GRAP2, GRB2, HCK, HNRNPK, IGF2, INSR, ITK, JAK3, KHDRBS1, KHDRBS3, LCK, LEP, LYN, MAPK1, NCK1,
PIK3R1, PLCG1, PLCG2, PRMT1, PTK6, PTPN6, RAPSN, RASA1, SMAD2, SMARCA2, SRC, STAT3, STUB1, TUBB3, UBA52, WBP4, YTHDC1
